Organism: Homo sapiens
Source: Enrichr library UK Biobank GWAS v1
Set type: genes mapped to variants associated with a trait
Resource: https://www.ukbiobank.ac.uk/tag/gwas/

Genes (28):
- FGFR2 (fibroblast growth factor receptor 2)
- POU5F1 (POU class 5 homeobox 1)
- HLA-G (major histocompatibility complex, class I, G)
- DLEU7 (deleted in lymphocytic leukemia 7)
- MACROH2A1 (macroH2A.1 histone)
- SLC17A3 (solute carrier family 17 member 3)
- HLA-A (major histocompatibility complex, class I, A)
- MAGEA11 (MAGE family member A11)
- STARD4 (StAR related lipid transfer domain containing 4)
- C5 (complement C5)
- SYAP1 (synapse associated protein 1)
- EBLN1 (endogenous Bornavirus like nucleoprotein 1)
- RAI2 (retinoic acid induced 2)
- HLA-E (major histocompatibility complex, class I, E)
- ZKSCAN4 (zinc finger with KRAB and SCAN domains 4)
- BTN2A1 (butyrophilin subfamily 2 member A1)
- ZSCAN9 (zinc finger and SCAN domain containing 9)
- HLA-DRA (major histocompatibility complex, class II, DR alpha)
- LMO4 (LIM domain only 4)
- H2BC11 (H2B clustered histone 11)
- H2BC13 (H2B clustered histone 13)
- TBX5 (T-box transcription factor 5)
- RPP21 (ribonuclease P subunit p21)
- TRIM27 (tripartite motif containing 27)
- USP9X (ubiquitin specific peptidase 9 X-linked)
- OR14J1 (olfactory receptor family 14 subfamily J member 1)
- TSHZ3 (teashirt zinc finger homeobox 3)
- EIF2S3 (eukaryotic translation initiation factor 2 subunit gamma)

Gene list: ICD10 hyperplasia of prostate N40
